GO term: diacylglycerol cholinephosphotransferase activity
Species: Macaca mulatta
Database: Gene Ontology annotations
Description: Catalysis of the reaction: CDP-choline + 1,2-diacylglycerol = CMP + a phosphatidylcholine.
Identifier: GO:0004142
Parent terms: is a CDP-alcohol phosphatidyltransferase activity
Aspect: molecular function
Evidence codes: IBA biological aspect of ancestor; IEA electronic annotation

Genes annotated directly (2):
- CEPT1 (choline/ethanolamine phosphotransferase 1): enables, IEA; IBA
- CHPT1 (choline phosphotransferase 1): enables, IEA; IBA
